Organism: Homo sapiens
Source: Harmonizome dataset GeneRIF Biological Term Annotations
Set type: biological term
Association: gene-biological term associations from literature-supported statements describing functions of genes
Measurement: association by literature curation

Genes (26):
- NTS (neurotensin)
- APOB (apolipoprotein B)
- BRMS1 (BRMS1 transcriptional repressor and anoikis regulator)
- PFN1 (profilin 1)
- CYP2A6 (cytochrome P450 family 2 subfamily A member 6)
- SLC10A1 (solute carrier family 10 member 1)
- ITGB4 (integrin subunit beta 4)
- WRNIP1 (WRN helicase interacting protein 1)
- ITGB3 (integrin subunit beta 3)
- GRN (granulin precursor)
- PEMT (phosphatidylethanolamine N-methyltransferase)
- AICDA (activation induced cytidine deaminase)
- PSEN1 (presenilin 1)
- EDN1 (endothelin 1)
- CASP3 (caspase 3)
- RPE65 (retinoid isomerohydrolase RPE65)
- MYOT (myotilin)
- ITGB1 (integrin subunit beta 1)
- EGFR (epidermal growth factor receptor)
- NR2E3 (nuclear receptor subfamily 2 group E member 3)
- CHRNA5 (cholinergic receptor nicotinic alpha 5 subunit)
- ITGA5 (integrin subunit alpha 5)
- ERBB3 (erb-b2 receptor tyrosine kinase 3)
- APOE (apolipoprotein E)
- ICAM1 (intercellular adhesion molecule 1)
- ERBB2 (erb-b2 receptor tyrosine kinase 2)

Gene set: topography
